Organism: Sus scrofa
Source: Gene Ontology annotations
Aspect: biological process
Evidence codes: ISS sequence or structural similarity

Genes annotated directly (1):
- FOXL2 (forkhead box L2): involved in, ISS

GO term: extraocular skeletal muscle development
The process whose specific outcome is the progression of the extraocular skeletal muscle over time, from its formation to the mature structure. The extraocular muscle is derived from cranial mesoderm and controls eye movements. The muscle begins its development with the differentiation of the muscle cells and ends with the mature muscle. An example of this process is found in Mus musculus.
Identifier: GO:0002074
Parent terms: is a skeletal muscle tissue development; is a skeletal muscle organ development; part of camera-type eye development
